receptor tyrosine kinase-like orphan receptor binding (GO:0005115)
Mus musculus, miEAA, GO Annotations indirect mature

microRNAs (4):
- mmu-miR-1192
- mmu-miR-146a-5p
- mmu-miR-26a-5p
- mmu-miR-495-3p
